# hsa-miR-4251

Organism: Homo sapiens
Source: Harmonizome dataset TargetScan Predicted Nonconserved microRNA Targets
Set type: microRNA
Association: target gene-microRNA associations predicted using nonconserved miRNA seed sequences
Measurement: association by computational motif search

Genes (579):
IPPK EPSTI1 SLC30A4 DPY30 NETO2 VRK1 ALKAL2 IDH1 IBTK ARID4A RFFL GID8 APOBEC3A KMO ANKRD46 KLRG1 TCAIM SUMF1 NFE2L3 TAF6 SLITRK1 ZNF780A CLHC1 GOT2 ABCA5
RESF1 ZCWPW2 SRSF2 POLR1D SLC35A5 ATF3 TSHZ1 FLVCR2 LGSN DMAC1 RAB2A CLCC1 PRRG1 ACSS3 FAM177B TMEM67 TAS2R20 SLC25A16 WDCP CHSY1 GPR82 ABCB5 E2F6 MBD1 ARL13B
CHRNA7 CYP2U1 ZNF143 CTNNB1 NOX1 ZSCAN12 LRRK2 VHL CKAP2 CHRFAM7A ZNF843 DPY19L3 EPRS1 ITGAM COL4A4 POTEF ATG4A POTEE FCGR1A ZNF239 HPS1 DNPH1 ANKUB1 WHAMM CPS1
BHLHE22 SDC2 MAGEB1 CHST10 AFF2 CEP83 GPR156 ZDHHC16 SNRPG DZIP1 TMEM232 CCL7 OSBPL1A TMEM174 LOC100505549 BNIP5 GULP1 CXCR1 FNDC10 TXNIP NUBP1 HRH2 ATOH7 LHFPL1 NUP160
BRMS1 KIAA0408 MARK3 GASK1A G6PC2 TASP1 KRT35 OTUD1 CXCL10 CCER1 ADAM30 MTCL3 TGIF1 P2RY1 PER1 KRTAP2-3 EEPD1 AURKAIP1 GABRA6 FRG2 LAGE3 PAIP2 SIDT2 ZFP90 GATA4
CLPTM1L NLRP5 SGCB ZNF175 PHF20L1 KLF14 MXD1 MCIDAS CCNB2 RFC3 SLC10A2 MATCAP2 TPD52 BTK SLC6A2 HK2 CAPRIN1 DPH6 GRHL3 H2BC21 CCNDBP1 LOC100507462 ARMC10 EPHA4 HS6ST3
PON1 CDADC1 ASXL3 WNK4 FRG2C SLC26A2 GPC5 ANO3 CHCHD4 EXPH5 TOP3A QDPR MYO1B AQP8 TAX1BP1 ULK4 SIKE1 CTAGE6 DDX21 H3C6 TTF1 DTNA TNFAIP8 PPP1R3G CNTNAP4
APLNR MAPKAP1 TMEM106C VPS13A PFKFB2 ANGPT2 TKFC ACSS2 DUT CYP4Z1 EPG5 SPECC1 BCL6 NBPF3 SYT10 CYP7A1 TRIT1 SNAPC4 UBE3C H2AZ2 SCML2 SLC60A2 MARCHF5 SAMD9L TPRKB
GPR65 MYL12B SLBP ERO1A SLC38A4 CENPF C17orf75 NDUFB5 SLITRK2 SSPN DOP1B TSPAN13 PRPF38B CEMIP FBXO22 TBC1D8B NALF1 A2M WDR36 IRAG2 HLA-DOA ZNF230 COL9A1 CNTN4 ADIPOR2
SLC35F3 BCL2L11 RUBCNL CCDC39 HS1BP3 WASF2 CLXN CEPT1 WDR77 CDON HINT3 TECPR1 BOLL PTPA NKX3-1 SLC30A10 PIN4 FZD6 USP53 PRELID2 TBX18 BLK ATOSA MR1 ZNF667
TOR1B HIGD1A SPP1 MTERF1 CRIPT NR4A2 TRAPPC2 PDZD2 PBX2 RNF138 C1S TENM3 GMNN WAS CNTNAP3B SRGAP2 MMP1 ETS2 FZD7 EEF2 SPATA16 DACT1 ZNF652 MRPL35 CUL3
PRDM4 MAN1A1 HDAC8 LINC02872 TRIM34 FANCM DYNLT3 TRIM6-TRIM34 KCNJ15 CETN2 SNX16 SLC25A29 ZBTB2 EHD3 EPB41L2 RALBP1 KRTAP1-5 C19orf73 PLPPR1 C16orf95 DIDO1 CRYZ IRF9 GCNT1 PARM1
SMLR1 FYTTD1 GLG1 ZNF180 CFAP210 MEA1 ANXA2R MOAP1 RMI2 SPRYD4 NDUFB11 CEP97 FMO2 GPC6 CNOT7 HIF1A VWDE CCDC91 TXNDC11 CLIC6 DNAJC5B PIGX PTPRA PXDNL FBXL5
ABCA13 TLR5 CTAGE9 NUP210 HGH1 LEPROT SPATA31F1 NUMB CPNE8 CUL4B TTC39A TP53TG3B CCDC93 KLRD1 ZNF681 TMEM38B SLAMF1 DSG2 TEP1 ARLN CSGALNACT2 THPO C1QTNF3 DCAF4L1 GFPT1
TMPRSS13 GCNT4 LEMD3 CNTLN KCNK16 CTSC CDC14A UBE3D FCHO2 SLC35H1 ZNF619 ANAPC13 TCF4 CTAGE4 CAV1 FAM110B MPP7 NTSR1 KCNJ16 GCC1 DBF4 NPY2R TP53TG3 MYL12A UFSP2
SLC14A1 ADAMTS16 TOR2A ABRACL NECTIN4 SMCHD1 ZC3H14 EMSY LRRC46 MTHFSD FLG2 RLBP1 HSFY1 LIPG HSFY2 VBP1 SYNJ2 KCTD9 ELF1 RARRES1 DCAF12 ZNF398 NLRP8 TREM1 MED1
IGSF11 FRMD8 TSC22D2 RASSF3 SHROOM2 CHRNA6 PRPF40A MRO FCMR STAG3 SLC7A6 DKK1 RAD18 RNF170 PARP12 BMPR1A TNS3 MAP1B IGF2BP3 NMU EGR1 CHURC1 CCDC140 GSKIP PPM1M
DCUN1D2 LECT2 SCN3A HDDC3 RBM34 GLRX3 ZBTB7C ZNF676 ZNF547 NUP58 GCOM1 PPP1CC NBPF11 CLIC5 OLAH TBC1D2 ENDOV MAGI2 CATSPER2 SIGLEC10 NDFIP2 NUDT16 COX6C RBP1 IFT22
SHROOM4 TAB1 CHCT1 PIF1 PARP15 SLU7 HECTD1 ASCC1 DBF4B R3HDML CCDC88A NIP7 NPTX1 SMDT1 GYPE RSPH1 NAT14 SNX1 CCDC144A MAP2K6 TPM4 BCL11A KIR3DS1 VEPH1 TET2
POP1 SIN3B DGKG EYA4 ACSL3 UHRF1 ATG4C VGLL2 SLC6A14 PNPLA4 MRGPRX2 MRPL11 XKR5 TSPYL1 GABRA1 GTF3C4 BPIFC LRFN4 ZNF597 DCAF10 NEU3 CSNK1G3 RADX GNAQ C2orf42
NPAT CLDN12 VTCN1 CYS1 HNRNPA3 DOCK11 PPP1R18 CLEC4D DPH2 MAMLD1 DSCR4 SLC37A1 MAP3K20 DPH7 SMARCC1 THOC5 SMURF2 FAM169BP ANKRD12 HHAT PGCKA1 FBXO30 ARID3A NDRG3 B4GALT3
CISD1 CPLANE1 KIR2DS3 ARL6IP5 TAFA1 ZDHHC17 MTARC1 PELO KIR2DS5 CKM SMKR1 IRAG1 NRK CCNA2 SHANK2 DGCR2 UBXN8 ETS1 MMRN2 UMODL1 UBL3 ZNF417 SRSF8 POMT2 FMR1
SOSTDC1 PDE4DIP GIMAP6 GABPA SLC25A5 NCBP3 GPBP1 GFRA1 NOL12 NANOS1 EGFL6 NDUFA10 ARHGAP25 TMEM144 RAB8B ZBED4 DGKB TRMT6 WNT16 SLC15A5 HCCS PTGR3 RFC1 CHM LAIR1
KRTAP13-1 DCLRE1B SEMA3E LCP2

Link: http://www.targetscan.org/cgi-bin/targetscan/vert_70/targetscan.cgi?mirg=hsa-miR-4251
